# regulation of mitotic cell cycle spindle assembly checkpoint

Organism: Canis lupus familiaris
Source: Gene Ontology annotations
Aspect: biological process
Evidence codes: IBA biological aspect of ancestor; IEA electronic annotation

Any process that modulates the rate, frequency, or extent of the mitotic cell cycle spindle assembly checkpoint, a cell cycle checkpoint that delays the metaphase/anaphase transition of a mitotic nuclear division until the spindle is correctly assembled and chromosomes are attached to the spindle.

Genes annotated directly (4):
- ANAPC15 (anaphase promoting complex subunit 15): involved in, IEA
- CDK5RAP2 (CDK5 regulatory subunit associated protein 2): involved in, IBA; IEA
- USP44 (ubiquitin specific peptidase 44): involved in, IEA
- LCMT1 (leucine carboxyl methyltransferase 1): involved in, IBA

Further genes annotated to more specific terms (7):
- GEN1 (GEN1 Holliday junction 5' flap endonuclease)
- MAD1L1 (mitotic arrest deficient 1 like 1)
- MAD2L1BP (MAD2L1 binding protein)
- NDC80 (NDC80 kinetochore complex component)
- SKA3 (spindle and kinetochore associated complex subunit 3)
- TPR (translocated promoter region, nuclear basket protein)
- XRCC3 (X-ray repair cross complementing 3)

Identifier: GO:0090266
Parent terms: is a regulation of mitotic nuclear division; is a regulation of mitotic sister chromatid separation; is a regulation of mitotic metaphase/anaphase transition; is a regulation of mitotic sister chromatid segregation; is a regulation of mitotic spindle checkpoint
Regulates: regulates mitotic spindle assembly checkpoint signaling
Child terms with annotated genes: positive regulation of mitotic cell cycle spindle assembly checkpoint (5); negative regulation of mitotic spindle assembly checkpoint signaling (2)
